regulation of androgen receptor signaling pathway (GO:0060765)
Homo sapiens, miEAA, GO Annotations indirect mature

microRNAs (166):
hsa-miR-222-3p, hsa-miR-580-3p, hsa-miR-92b-3p, hsa-miR-93-5p, hsa-miR-365a-5p, hsa-miR-2276-3p, hsa-miR-4252, hsa-miR-1256, hsa-miR-6770-5p, hsa-miR-20b-5p, hsa-miR-15b-5p, hsa-miR-425-3p, hsa-miR-6755-5p, hsa-miR-6499-3p, hsa-miR-6869-5p, hsa-miR-548p, hsa-miR-4438, hsa-miR-6890-3p, hsa-miR-6840-3p, hsa-miR-555, hsa-miR-149-5p, hsa-miR-498-5p, hsa-miR-1306-5p, hsa-let-7b-5p, hsa-miR-4294,
hsa-miR-181a-5p, hsa-miR-6720-3p, hsa-miR-675-5p, hsa-miR-5579-5p, hsa-miR-23a-3p, hsa-miR-500a-5p, hsa-miR-17-5p, hsa-miR-1253, hsa-miR-6727-3p, hsa-miR-30c-5p, hsa-miR-22-3p, hsa-miR-1227-3p, hsa-miR-548m, hsa-miR-802, hsa-miR-5011-5p, hsa-miR-6818-5p, hsa-miR-142-5p, hsa-miR-16-1-3p, hsa-miR-4465, hsa-miR-3606-3p, hsa-miR-181d-5p, hsa-miR-335-5p, hsa-miR-136-5p, hsa-miR-4728-3p, hsa-miR-205-5p,
hsa-miR-374a-5p, hsa-miR-23b-3p, hsa-miR-8485, hsa-miR-484, hsa-miR-4478, hsa-miR-590-5p, hsa-miR-583, hsa-miR-708-5p, hsa-miR-596, hsa-miR-4758-5p, hsa-miR-4481, hsa-miR-595, hsa-miR-26b-5p, hsa-miR-6764-5p, hsa-miR-135b-3p, hsa-miR-6795-5p, hsa-miR-513c-3p, hsa-miR-5680, hsa-miR-200c-3p, hsa-miR-3929, hsa-miR-182-5p, hsa-miR-192-5p, hsa-miR-4803, hsa-miR-615-3p, hsa-miR-190a-3p,
hsa-miR-1304-3p, hsa-miR-6841-5p, hsa-miR-106b-5p, hsa-miR-20a-5p, hsa-miR-140-5p, hsa-miR-21-5p, hsa-miR-5590-5p, hsa-miR-4311, hsa-miR-215-5p, hsa-miR-569, hsa-miR-429, hsa-miR-3674, hsa-miR-338-5p, hsa-miR-3199, hsa-miR-574-5p, hsa-miR-574-3p, hsa-miR-5697, hsa-miR-6885-5p, hsa-miR-18a-5p, hsa-miR-4433b-3p, hsa-miR-7109-5p, hsa-miR-30a-3p, hsa-miR-4537, hsa-miR-6885-3p, hsa-miR-4524b-3p,
hsa-miR-9-5p, hsa-miR-130b-3p, hsa-miR-6887-5p, hsa-miR-181c-5p, hsa-miR-1276, hsa-miR-6806-5p, hsa-miR-1296-3p, hsa-miR-200b-3p, hsa-miR-513a-3p, hsa-miR-3173-3p, hsa-miR-17-3p, hsa-miR-5590-3p, hsa-miR-4715-3p, hsa-miR-137-3p, hsa-miR-193b-3p, hsa-miR-8055, hsa-miR-365b-5p, hsa-miR-7151-3p, hsa-miR-519d-3p, hsa-miR-550b-2-5p, hsa-miR-26a-5p, hsa-miR-4691-3p, hsa-miR-29a-3p, hsa-miR-1297, hsa-miR-92a-3p,
hsa-miR-1915-3p, hsa-miR-181b-5p, hsa-miR-3143, hsa-miR-155-5p, hsa-miR-4262, hsa-miR-186-5p, hsa-miR-6891-5p, hsa-miR-548at-5p, hsa-miR-24-3p, hsa-miR-150-5p, hsa-miR-4722-3p, hsa-miR-6812-3p, hsa-miR-4472, hsa-miR-194-5p, hsa-miR-340-5p, hsa-miR-6867-5p, hsa-miR-448, hsa-miR-203a-3p, hsa-miR-8052, hsa-miR-6835-5p, hsa-miR-6872-3p, hsa-miR-4726-3p, hsa-miR-129-5p, hsa-miR-1305, hsa-miR-130b-5p,
hsa-miR-328-5p, hsa-miR-25-3p, hsa-miR-4428, hsa-miR-4745-5p, hsa-miR-432-5p, hsa-miR-329-3p, hsa-miR-302c-5p, hsa-miR-543, hsa-miR-3157-5p, hsa-miR-1238-5p, hsa-miR-296-3p, hsa-miR-409-3p, hsa-miR-4763-5p, hsa-miR-1-3p, hsa-miR-4447, hsa-miR-1206
